Hepatitis C virus (isolate Taiwan): curated Gene Ontology annotations
Source: UniProt-GOA
Evidence codes: IDA direct assay; IPI physical interaction; ISS sequence or structural similarity

ATP hydrolysis activity (molecular function, GO:0016887)
- P29846 (Genome polyprotein): enables, ISS

protein binding (molecular function, GO:0005515)
- P29846: enables, IPI with UniProtKB:O43889-2 PMID:10675342; enables, IPI with UniProtKB:P29846-PRO_0000037673 PMID:20601427; enables, IPI with UniProtKB:P29846-PRO_0000037666 PMID:12466485

ribonucleoside triphosphate phosphatase activity (molecular function, GO:0017111)
- P29846: enables, ISS

transcription regulator inhibitor activity (molecular function, GO:0140416)
- P29846: enables, IDA (has input UniProtKB:O43889) PMID:10675342

host cell cytoplasm (cellular component, GO:0030430)
- P29846: located in, ISS

host cell endoplasmic reticulum membrane (cellular component, GO:0044167)
- P29846: located in, ISS

host cell lipid droplet (cellular component, GO:0044186)
- P29846: located in, ISS

host cell mitochondrial membrane (cellular component, GO:0044191)
- P29846: located in, ISS

host cell mitochondrion (cellular component, GO:0033650)
- P29846: located in, ISS

host cell nucleus (cellular component, GO:0042025)
- P29846: located in, ISS

host cell plasma membrane (cellular component, GO:0020002)
- P29846: located in, ISS

symbiont-mediated suppression of host transcription (biological process, GO:0039653)
- P29846: involved in, IDA PMID:10675342
